Organism: Danio rerio
Source: FishEnrichr library Phenotype GeneRIF Predicted zscore
Set type: genes predicted for the term from their co-expression with genes already linked to it

Genes (58):
- akt2 (AKT serine/threonine kinase 2)
- atp7a (ATPase copper transporting alpha)
- atr (ATR checkpoint kinase)
- bmper (BMP binding endothelial regulator)
- cavin1b (caveolae associated protein 1b)
- cbfb (core-binding factor subunit beta)
- cdon (cell adhesion associated, oncogene regulated)
- chrna6 (cholinergic receptor, nicotinic, alpha 6)
- cib2 (calcium and integrin binding family member 2)
- crb1 (crumbs cell polarity complex component 1)
- dlx2a (distal-less homeobox 2a)
- dusp4 (dual specificity phosphatase 4)
- dusp6 (dual specificity phosphatase 6)
- elovl4b (ELOVL fatty acid elongase 4b)
- esama (endothelial cell adhesion molecule a)
- fgf10a (fibroblast growth factor 10a)
- fgf10b (fibroblast growth factor 10b)
- fgf16 (fibroblast growth factor 16)
- fgfrl1a (fibroblast growth factor receptor like 1a)
- gfi1aa (growth factor independent 1A transcription repressor a)
- gja4 (gap junction protein alpha 4)
- gli2a (GLI family zinc finger 2a)
- her11 (hairy-related 11)
- inaa (internexin neuronal intermediate filament protein, alpha a)
- irx7 (iroquois homeobox 7)
- itgb1a (integrin subunit beta 1a)
- jag2b (jagged canonical Notch ligand 2b)
- jam3b (junctional adhesion molecule 3b)
- kcnh1a (potassium voltage-gated channel subfamily H member 1a)
- kita (KIT proto-oncogene, receptor tyrosine kinase a)
- kitb (KIT proto-oncogene, receptor tyrosine kinase b)
- lhx4 (LIM homeobox 4)
- mitfa (melanocyte inducing transcription factor a)
- mmp15b (matrix metallopeptidase 15b)
- mxtx2 (mix-type homeobox gene 2)
- myo1b (myosin IB)
- myo6b (myosin VIb)
- nr2e3 (nuclear receptor subfamily 2, group E, member 3)
- otol1a (otolin 1a)
- pax3a (paired box 3a)
- pcsk5a (proprotein convertase subtilisin/kexin type 5a)
- rbm24a (RNA binding motif protein 24a)
- s100s (S100 calcium binding protein S)
- slc17a8 (solute carrier family 17 member 8)
- slc7a6os (solute carrier family 7 member 6 opposite strand)
- sox10 (SRY-box transcription factor 10)
- sox5 (SRY-box transcription factor 5)
- spry4 (sprouty homolog 4 (Drosophila))
- tars1 (threonyl-tRNA synthetase 1)
- tbx2b (T-box transcription factor 2b)
- tfap2a (transcription factor AP-2 alpha)
- tfap2c (transcription factor AP-2 gamma (activating enhancer binding protein 2 gamma))
- tmc1 (transmembrane channel-like 1)
- tmc2a (transmembrane channel-like 2a)
- top2b (DNA topoisomerase II beta)
- tph2 (tryptophan hydroxylase 2 (tryptophan 5-monooxygenase))
- unc119a1 (unc-119 lipid binding chaperone a1)
- vegfd (vascular endothelial growth factor D)

Gene set: forebrain development
